# Blast Phase

Organism: Homo sapiens
Source: Harmonizome dataset DisGeNET Gene-Disease Associations
Set type: disease
Association: gene-disease associations curated from genetic association studies
Measurement: genetic association by data aggregation from genome-wide association and other genetic association studies

Genes (280):
YY1, ADAR, MBD2, EN2, PIK3R4, MBNL3, KMT2A, ALB, SOCS3, ACTB, NUP98, RUNX1T1, IL2RA, CCND2, WNT1, SRC, FGFR1, SETMAR, STAT5B, SCT, GYPB, WLS, ZNF423, CEBPA, OPRK1,
BCR, ASXL1, SLC25A3, CEBPD, SET, CDKN2B, FOXO3, RTL4, BSPH1, GYPE, MYC, PTPN1, CD33, MAPK8, CNTNAP1, ELN, IGF2, STAT5A, E2F1, CDK6, ALOX5, MRPL28, BACH2, RAB3GAP2, H2AX,
DCC, RHOA, FIP1L1, IRF8, IFNG, P4HB, KIT, ZHX2, IFNA13, HOXA9, FUT4, SLCO6A1, RALGAPB, COBLL1, HES1, PACRG, MAPK9, CALR, RTL3, DAPK1, PRKN, A2ML1, CXCR4, DDX43, NPM1,
ARHGEF1, DLL1, EPHB4, PTPA, EIF4E, TNFSF10, CHAF1A, BMAL1, TKTL1, BCS1L, MSI2, WNT5A, CDCA7, F2R, OPN1SW, MLH1, LEPR, CDH13, SLC25A1, SMARCB1, ITGB2, KRAS, TET2, PRAME, WNT3,
CD14, FUT1, EP300, LBR, WT1, BMI1, HSPA4, IMPA1, MDM4, PPP2R2B, SFTPA1, VPREB1, MMP9, SGSM3, APAF1, BCL2L1, CCND1, SUZ12, RREB1, PROM1, CDKN1C, BAX, ASRGL1, TBC1D9, RTL1,
BCAT1, IL1B, HNRNPK, MTTP, FOS, MARCKSL1, FLT3, SMAD1, AKR1C3, EBF2, NRAS, DNTT, RPS6KB1, GADD45A, H2BC12L, ETS2, TNFRSF1A, EPO, FAS, RUNX1, IDH1, GATA1, ARHGAP24, GATA2, CTR9,
LYZ, CTNNB1, MPP1, HMGA2, HOXA5, CDK4, HDAC1, HOXA4, MAD1L1, CDH1, AICDA, BCL10, FANCB, GYPA, MECOM, TP53, HMMR, ANPEP, MYB, CDCP1, EDNRB, FHIT, PIK3R3, ABL1, MPO,
HIC1, NCF1, ELP1, CDKN1B, ABCB4, PDGFRB, ROS1, CXCL12, PRDM2, IKZF1, BCL11A, ICAM1, MKNK1, CREBBP, DNMT3B, IGH, PEG10, CDK2, GSK3B, IL2, FURIN, JAK2, IMMT, CFC1, DNMT1,
CD34, EIF3A, LOC102724334, SIPA1, SUB1, LHX4, PSMD12, PCNT, WAS, CCR7, LIF, ENPEP, PTPN11, SH2B3, TNF, EVPL, RAC1, BCL6, CSF3R, RBM45, CCNA1, ERG, MMP2, BRAP, IGF1,
MSH3, ABCC1, LTB4R2, PTEN, HSP90AA1, IFNA1, RPL22, LEF1, RBP2, NCAM1, ETS1, HRAS, CBL, GFI1B, IL6, CDKN2A, GNL3, GSTK1, PSMB6, TP73, UNG, CIB1, IDH2, ANXA5, BCL2,
BCL11B, ETV6, ATP5F1E, CD9, HLA-DRB1, POLM, NUDCD1, MME, NXT1, CALCA, CIP2A, TFAP2A, CSF2, MPL, MDM2, POLG2, HMOX1, FSCN1, ESPL1, MECP2, ATM, ABCB1, RAF1, VEGFA, AKAP12,
SF3B1, PCBP2, PCYT1A, SFRP2, PTHLH

Link: https://www.disgenet.org/browser/0/1/0/C0005699
